Organism: Homo sapiens
Source: Harmonizome dataset GWAS Catalog SNP-Phenotype Associations
Set type: phenotype
Association: gene-phenotype associations by manual GWAS curation
Measurement: genetic association by data aggregation from genome-wide association and other genetic association studies

Genes (73):
- CDKN2B-AS1 (CDKN2B and CDKN2A antisense cis and trans regulatory RNA 1)
- ALDH2 (aldehyde dehydrogenase 2 family member)
- CELSR2 (cadherin EGF LAG seven-pass G-type receptor 2)
- PHACTR1 (phosphatase and actin regulator 1)
- PLPP3 (phospholipid phosphatase 3)
- ZC3HC1 (zinc finger C3HC-type containing 1)
- ZPR1 (ZPR1 zinc finger)
- TSBP1 (testis expressed basic protein 1)
- MYL2 (myosin light chain 2)
- LIPA (lipase A, lysosomal acid type)
- ADAMTS7 (ADAM metallopeptidase with thrombospondin type 1 motif 7)
- MRAS (muscle RAS oncogene homolog)
- TCF21 (transcription factor 21)
- JCAD (junctional cadherin 5 associated)
- HECTD4 (HECT domain E3 ubiquitin protein ligase 4)
- LPA (lipoprotein(a))
- ACAD10 (acyl-CoA dehydrogenase family member 10)
- HHIPL1 (HHIP like 1)
- PSRC1 (proline and serine rich coiled-coil 1)
- ATP2B1 (ATPase plasma membrane Ca2+ transporting 1)
- SMG6 (SMG6 nonsense mediated mRNA decay factor)
- CNNM2 (cyclin and CBS domain divalent metal cation transport mediator 2)
- WDR12 (WD repeat domain 12)
- SMARCA4 (SWI/SNF related BAF chromatin remodeling complex subunit ATPase 4)
- ABO (ABO, alpha 1-3-N-acetylgalactosaminyltransferase and alpha 1-3-galactosyltransferase)
- ANKS1A (ankyrin repeat and sterile alpha motif domain containing 1A)
- MIA3 (MIA SH3 domain ER export factor 3)
- LOC157273 (uncharacterized LOC157273)
- UBE2Z (ubiquitin conjugating enzyme E2 Z)
- BCAP29 (B cell receptor associated protein 29)
- MTHFD1L (methylenetetrahydrofolate dehydrogenase (NADP+ dependent) 1 like)
- SLC12A9 (solute carrier family 12 member 9)
- KLHL29 (kelch like family member 29)
- SMAD3 (SMAD family member 3)
- UBE2Q2P1 (UBE2Q2 pseudogene 1)
- PPP1R12B (protein phosphatase 1 regulatory subunit 12B)
- HNF1A (HNF1 homeobox A)
- ABCA1 (ATP binding cassette subfamily A member 1)
- RNF130 (ring finger protein 130)
- FLT1 (fms related receptor tyrosine kinase 1)
- NLRC5 (NLR family CARD domain containing 5)
- IL6R (interleukin 6 receptor)
- FNDC1 (fibronectin type III domain containing 1)
- DNM2 (dynamin 2)
- CHRDL1 (chordin like 1)
- PECAM1 (platelet and endothelial cell adhesion molecule 1)
- TCF7L2 (transcription factor 7 like 2)
- ASZ1 (ankyrin repeat, SAM and basic leucine zipper domain containing 1)
- CUX2 (cut like homeobox 2)
- FMN2 (formin 2)
- LINC00333 (long independently transcribed non-coding RNA 333)
- BTD (biotinidase)
- PDGFD (platelet derived growth factor D)
- LOC101929633 (uncharacterized LOC101929633)
- LITAF (lipopolysaccharide induced TNF factor)
- SEZ6L (seizure related 6 homolog like)
- TNIK (TRAF2 and NCK interacting kinase)
- LAMC2 (laminin subunit gamma 2)
- OPRM1 (opioid receptor mu 1)
- DOCK6 (dedicator of cytokinesis 6)
- ST3GAL4 (ST3 beta-galactoside alpha-2,3-sialyltransferase 4)
- ZFHX3 (zinc finger homeobox 3)
- ASIC2 (acid sensing ion channel subunit 2)
- DTNB (dystrobrevin beta)
- SH2B3 (SH2B adaptor protein 3)
- CDH13 (cadherin 13)
- CSMD1 (CUB and Sushi multiple domains 1)
- FN1 (fibronectin 1)
- INPP5D (inositol polyphosphate-5-phosphatase D)
- EDC4 (enhancer of mRNA decapping 4)
- IGSF5 (immunoglobulin superfamily member 5)
- TFPI (tissue factor pathway inhibitor)
- PLEKHO2 (pleckstrin homology domain containing O2)

Gene list: Coronary heart disease
An artery disease that is characterized by plaque building up along the inner walls of the arteries of the heart resulting in a narrowing of the arteries and a reduced blood supply to the cardiac muscles. (Human Disease Ontology, DOID_3393)
Link: https://www.ebi.ac.uk/gwas/search?query=Coronary heart disease
